Compound: PD226988
Species: Homo sapiens
Database: Probes & Drugs

Targets (4):
- FTL (ferritin light chain): biochemical pActivity 4.9
- LMNA (lamin A/C): biochemical pActivity 7.65
- MAPT (microtubule associated protein tau): biochemical pActivity 7.6
- TP53 (tumor protein p53): biochemical pActivity 5.7
